polster
Danio rerio, FishEnrichr library Anatomy GeneRIF Predicted zscore

Set type: genes predicted for the term from their co-expression with genes already linked to it

Genes (61):
- akap12b (A-kinase anchoring protein 12b)
- alcamb (activated leukocyte cell adhesion molecule b)
- apela (apelin receptor early endogenous ligand)
- bmp2b (bone morphogenetic protein 2b)
- brd2a (bromodomain containing 2a)
- ccnd1 (cyclin D1)
- cdx4 (caudal type homeobox 4)
- chd7 (chromodomain helicase DNA binding protein 7)
- ctcf (CCCTC-binding factor (zinc finger protein))
- cxcr4a (C-X-C motif chemokine receptor 4a)
- cyp26a1 (cytochrome P450 family 26 subfamily A member 1)
- ddx27 (DEAD-box helicase 27)
- ddx39ab (DExD-box helicase 39Ab)
- dvl2 (dishevelled segment polarity protein 2)
- etv4 (ETS variant transcription factor 4)
- etv5b (ETS variant transcription factor 5b)
- eve1 (even-skipped-like1)
- fbl (fibrillarin rRNA 2'-O-methyltransferase)
- fgf3 (fibroblast growth factor 3)
- foxa3 (forkhead box A3)
- foxi1 (forkhead box i1)
- fzd7b (frizzled class receptor 7b)
- gdf3 (growth differentiation factor 3)
- gpc4 (glypican 4)
- grhl3 (grainyhead like transcription factor 3)
- gsc (goosecoid)
- has2 (hyaluronan synthase 2)
- hdac1 (histone deacetylase 1)
- her1 (hairy-related 1)
- her11 (hairy-related 11)
- her5 (hairy-related 5)
- her7 (hairy and enhancer of split related-7)
- hes3 (hes family bHLH transcription factor 3)
- irx7 (iroquois homeobox 7)
- itga5 (integrin subunit alpha 5)
- lamb1a (laminin subunit beta 1a)
- metap2b (methionyl aminopeptidase 2b)
- mych (myelocytomatosis oncogene homolog)
- noto (notochord homeobox)
- pou5f3 (POU domain, class 5, transcription factor 3)
- rac1a (Rac family small GTPase 1a)
- rbmx (RNA binding motif protein X-linked)
- sae1 (SUMO1 activating enzyme subunit 1)
- sall4 (spalt-like transcription factor 4)
- sfrp1a (secreted frizzled-related protein 1a)
- smarca4a (SWI/SNF related BAF chromatin remodeling complex subunit ATPase 4a)
- smo (smoothened, frizzled class receptor)
- snai1a (snail family zinc finger 1a)
- snw1 (SNW domain containing 1)
- sox11b (SRY-box transcription factor 11b)
- sox3 (SRY-box transcription factor 3)
- stm (starmaker)
- tbx16 (T-box transcription factor 16)
- tbxta (T-box transcription factor Ta)
- tdgf1 (teratocarcinoma-derived growth factor 1)
- tp53 (tumor protein p53)
- vangl2 (VANGL planar cell polarity protein 2)
- vgll4l (vestigial like 4 like)
- vox (ventral homeobox)
- vrtn (vertebrae development associated)
- wnt8-2 (protein Wnt-8a ORF2)
